Organism: Mus musculus
Source: Alliance of Genome Resources disease annotations
Evidence codes: IEA electronic annotation; TAS traceable author statement

Associated genes (1):
- Slc12a1 (solute carrier family 12, member 1): implicated, TAS (Slc12a1<urehr3>) PMID:20219826; TAS (Slc12a1<tm1Tkh>) PMID:10779555 | implicated via orthology, IEA based on SLC12A1 (Hsa)

Disease: Bartter disease type 1
A Bartter disease that has material basis in homozygous or compound heterozygous mutation in the sodium-potassium-chloride cotransporter-2 gene (SLC12A1) on chromosome 15q21.
Identifier: DOID:0110142
Synonyms: BARTS1; Bartter syndrome type 1; Bartter syndrome type 1 antenatal; Hyperprostaglandin E syndrome 1; HYPOKALEMIC ALKALOSIS WITH HYPERCALCIURIA 1, ANTENATAL; Hypokalemic alkalosis with hypercalciuria, antenatal
Parent terms: is a Bartter disease
